transcription from mitochondrial promoter
Homo sapiens, Harmonizome dataset GO Biological Process Annotations

The synthesis of RNA from a mitochondrial DNA template, usually by a specific mitochondrial RNA polymerase. (Gene Ontology, GO_0006390)

Link: http://amigo.geneontology.org/amigo/term/GO:0006390
Set type: biological process
Association: gene-biological process associations from curated gene annotations
Measurement: association by literature curation

Genes (10):
POLRMT, TFAM, SLC25A33, TWNK, MTERF1, TFB2M, PPARGC1B, TEFM, MTERF4, MRPL12
